Gene set: mitochondrial matrix (GO:0005759)
Species: Danio rerio
Database: FishEnrichr library GO Cellular Component 2018
Set type: genes annotated to a Gene Ontology cellular component

Genes (30):
trmt5, clpxb, acsm3, hspa9, supv3l1, etfbkmt, sardh, ptcd1, primpol, nsun3, nags, lonp1, eral1, uqcc2, cbr4, tsfm, iscub, wars2, lactb2, cs, dna2, clpxa, hspd1, pitrm1, hspe1,
dimt1l, dmgdh, tfb2m, iba57, ccnb1
